Organism: Rattus norvegicus
Source: Gene Ontology annotations
Aspect: biological process
Evidence codes: ISO sequence orthology

Genes annotated directly (2):
- Opn4 (opsin 4): acts upstream of or within, ISO
- Rho (rhodopsin): acts upstream of or within, ISO

GO term: thermotaxis
The directed movement of a motile cell or organism in response to a temperature gradient. Movement may be towards either a higher or lower temperature.
Identifier: GO:0043052
Synonyms: taxis in response to temperature stimulus
Parent terms: is a response to temperature stimulus; is a taxis
